# ether lipid biosynthetic process

Organism: Homo sapiens
Source: Harmonizome dataset GO Biological Process Annotations 2023
Set type: biological process
Association: gene-biological process associations from curated gene annotations
Measurement: association by literature curation

The chemical reactions and pathways resulting in the formation of ether lipids, lipids that contain (normally) one lipid alcohol in ether linkage to one of the carbon atoms (normally C-1) of glycerol. (Gene Ontology, GO_0008611)

Genes (10):
AGPS, CHPT1, DHRS7B, FAR1, GNPAT, LPCAT2, PEDS1, PEX7, PLA2G4A, PLA2G4C

Link: http://amigo.geneontology.org/amigo/term/GO_0008611
